inositol-3,4-bisphosphate 4-phosphatase activity
Mus musculus, Gene Ontology annotations

Catalysis of the reaction: 1D-myo-inositol 3,4-bisphosphate + H2O = 1D-myo-inositol 3-phosphate + phosphate.

Identifier: GO:0052828
Parent terms: is a inositol bisphosphate phosphatase activity
Aspect: molecular function
Evidence codes: IEA electronic annotation; ISO sequence orthology; ISS sequence or structural similarity

Genes annotated directly (2):
- Inpp4a (inositol polyphosphate-4-phosphatase, type I): enables, ISS; ISO; IEA
- Inpp4b (inositol polyphosphate-4-phosphatase, type II): enables, ISS; ISO; IEA
